PMC10273062-JCMM-27-1708-s001.xlsx-Sheet 1-CESC AND UCEC AND UCS NOT BRCA NR4A2
Homo sapiens, Enrichr library Rummagene transcription factors

Study: PMC10273062
Set type: gene sets mined from supplementary tables of open-access papers
Resource: https://rummagene.com/

Genes (43):
ECE2, OIP5, E2F1, TTK, CDCA2, HMGA2, CDKN2A, MMP9, KRT17, CTSL, S100A2, DUSP9, MT2A, SHCBP1, NCAPH, SPC25, TEDC2, CCNB1, CDC45, CTSV, CDT1, SPAG5, IGF2BP3, SAPCD2, RECQL4,
SEPTIN3, ZWINT, CCNE1, RAD54L, POC1A, PITX2, NXPH4, TACC3, NEK2, BUB1B, MND1, DEPDC1B, SBK1, DLX4, SDC1, TFAP2A, ESPL1, MT1X
